Organism: Homo sapiens
Source: Harmonizome dataset Pathway Commons Protein-Protein Interactions
Set type: interacting protein
Association: protein-protein associations from low-throughput or high-throughput protein-protein interaction data
Measurement: association by data aggregation

Genes (2048):
AAK1, AARS1, AARS2, AASS, ABCB7, ABCD3, ABCF1, ABL1, ABLIM1, ACACA, ACIN1, ACLY, ACOT13, ACOT8, ACOX1, ACSL1, ACSL3, ACSL4, ACTA1, ACTA2, ACTB, ACTBL2, ACTG1, ACTG2, ACTL6A,
ACTN2, ACTN3, ACTN4, ACTR3, ADAM22, ADAR, ADCK2, ADORA3, ADRM1, AFDN, AFG3L2, AGAP3, AGER, AGPS, AHCY, AHNAK, AIFM1, AIMP1, AIMP2, AKAP8, AKAP8L, AKR1C1, AKT1, AKT1S1, ALB,
ALDH18A1, ALDH1B1, ALDH3A2, ALDH7A1, ALDOA, ALYREF, AMOT, AMOTL1, AMOTL2, AMPD1, AMPD2, ANKRD18A, ANP32A, ANP32B, ANXA1, ANXA2, AP2A1, AP2A2, AP2B1, AP2M1, AP3B1, AP3D1, AP3M1, AP3S1, APC,
APLP1, APMAP, APOBEC3C, APPL1, AR, ARAF, ARAP1, ARF4, ARF6, ARFGEF1, ARFGEF2, ARG1, ARHGAP10, ARHGAP12, ARHGAP20, ARHGAP21, ARHGAP23, ARHGEF1, ARHGEF16, ARHGEF2, ARHGEF6, ARL1, ARL2, ARL8B, ARPC3,
ARPC4, ARPC5L, ARR3, ARRB1, ARRB2, ASAH1, ASAP1, ASAP2, ASCC3, ASF1A, ASF1B, ASS1, ATAD3A, ATAD3B, ATG3, ATG4B, ATG7, ATP1A1, ATP1A2, ATP1B3, ATP2A2, ATP2A3, ATP2B4, ATP5F1A, ATP5F1B,
ATP5F1C, ATP5MF, ATP5PB, ATP5PO, ATP6V1B2, ATR, ATRIP, ATXN10, ATXN2L, AUP1, AURKA, AURKB, AZI2, B3GNT1, BAD, BAG2, BAG3, BAG4, BAG5, BAG6, BAIAP2, BANK1, BASP1, BAX, BCAP31,
BCAR1, BCAR3, BCAS2, BCKDHA, BCLAF1, BCR, BIN1, BLTP3B, BMI1, BMP2K, BOLA2, BRAF, BRIX1, BROX, BTRC, BUD23, BZW2, C18orf32, C1orf35, C1QBP, C8orf33, CABIN1, CACNA1S, CACYBP, CAD,
CADM1, CALCOCO2, CALD1, CALM1, CALML5, CALR, CALU, CAMK1D, CAMK2A, CAMK2D, CAMK2G, CAMKK1, CAMKK2, CAND1, CANX, CAP1, CAPN1, CAPN3, CAPNS1, CAPRIN1, CAPZA1, CAPZA2, CAPZB, CAT, CAV1,
CAVIN1, CBL, CBLB, CBLL1, CBR3, CBS, CBX3, CBX4, CC2D1A, CCAR1, CCDC158, CCDC6, CCDC8, CCDC85C, CCN1, CCNC, CCT2, CCT3, CCT4, CCT5, CCT6A, CCT7, CCT8, CD2AP, CDC25A,
CDC25B, CDC25C, CDC37, CDC42EP1, CDC5L, CDCP1, CDK1, CDK11A, CDK11B, CDK13, CDK14, CDK16, CDK17, CDK18, CDK19, CDK2, CDK3, CDK4, CDK7, CDK9, CDKN1A, CDKN1B, CDKN2A, CELF2, CENPF,
CEP164, CEP170, CEP170B, CEP250, CEPT1, CERS1, CFL1, CGN, CHAF1A, CHD4, CHD7, CHEK1, CHLSN, CHMP2A, CHTF18, CHUK, CIP2A, CIRBP, CKAP4, CKAP5, CKB, CKM, CLASP1, CLASP2, CLCC1,
CLIC1, CLIC2, CLIC5, CLK3, CLNS1A, CLPB, CLPTM1, CLPX, CLSPN, CLTA, CLTB, CLTC, CLTCL1, CNBP, CNGA3, CNN2, CNN3, CNOT1, COA6, COLGALT1, COMT, COPA, COPB1, COPB2, COPE,
COPG1, COPG2, COPRS, COPS4, CORO1B, CORO1C, COXFA4, CPA1, CPNE1, CPS1, CPSF1, CPSF6, CPSF7, CPVL, CRK, CRTC1, CRTC2, CRTC3, CSDE1, CSE1L, CSK, CSN2, CSNK1A1, CSNK1A1L, CSNK1D,
CSNK1E, CSNK1G1, CSNK1G2, CSNK1G3, CSNK2A1, CSNK2A2, CSNK2B, CSRP1, CSTB, CSTF1, CTNNA1, CTNNAL1, CTNND1, CTPS1, CTSA, CTSB, CTSG, CTTN, CUL2, CUL3, CUL7, CUL9, CWC22, CWC27, CWF19L1,
CYB5R3, CYFIP2, CYLD, CYP51A1, DAB2, DAB2IP, DACT1, DAP3, DAPK1, DARS1, DAZAP1, DBN1, DBR1, DCAF1, DCAF7, DCD, DCPS, DDB1, DDOST, DDR1, DDX1, DDX17, DDX18, DDX20, DDX21,
DDX24, DDX27, DDX3X, DDX47, DDX5, DDX52, DDX6, DEFA1, DEFA3, DEFA4, DENND1A, DENND4A, DENND4C, DES, DFFA, DGAT2L7P, DGKE, DGKG, DGKZ, DHCR7, DHRS2, DHRS7, DHRS7B, DHX15, DHX30,
DHX57, DHX9, DIAPH1, DIMT1, DISC1, DKC1, DLAT, DLD, DLST, DMBT1, DMTN, DNAAF4, DNAJA1, DNAJA2, DNAJA3, DNAJB1, DNAJB12, DNAJB2, DNAJB6, DNAJB8, DNAJC10, DNAJC13, DNAJC9, DNM1, DNM2,
DNM3, DNMT1, DOCK11, DOCK4, DOCK5, DPM1, DPY30, DSC1, DSG1, DSP, DUS3L, DUT, DYNC1H1, DYNC1I2, DYNC1LI1, DYNC1LI2, DYNLL1, DYNLL2, E2F1, ECHS1, ECPAS, EDC3, EEF1A1, EEF1A1P5, EEF1A2,
EEF1B2, EEF1D, EEF1G, EEF2, EFNB1, EFTUD2, EGFR, EIF2AK2, EIF2AK4, EIF2B2, EIF2B3, EIF2B4, EIF2S1, EIF2S2, EIF2S3, EIF3A, EIF3B, EIF3C, EIF3D, EIF3E, EIF3F, EIF3G, EIF3H, EIF3I, EIF3J,
EIF3K, EIF3L, EIF3M, EIF4A1, EIF4A3, EIF4B, EIF4E2, EIF4ENIF1, EIF4G1, EIF4H, EIF5, EIF5A, EIF5A2, EIF5AL1, EIF5B, EIF6, ELANE, ELAVL1, ELMO2, ELP1, EMD, EMG1, EML3, ENGASE, ENO1,
ENO2, ENY2, EP400, EPB41, EPB41L1, EPB41L2, EPB41L3, EPHA2, EPHB4, EPHX1, EPN1, EPPK1, EPRS1, EPS15, EPS15L1, ERBB2, ERCC3, ERCC6, ERH, ERLIN2, ERP44, ERRFI1, ESR1, ESR2, ESYT1,
ESYT2, ETFA, EWSR1, EXO1, EXOSC1, EXOSC10, EXOSC2, EXOSC4, EXOSC9, EZR, FAF2, FAM120A, FAM234B, FAM27E3, FAM53C, FANCD2, FAR1, FARSB, FASN, FASTKD4, FAU, FBL, FBLN1, FBXO22, FBXO6,
FBXW11, FBXW7, FBXW8, FDFT1, FEN1, FER, FERMT3, FGD6, FGR, FHL2, FKBP5, FLCN, FLG2, FLII, FLNA, FLNB, FLOT1, FLOT2, FMR1, FN1, FNIP1, FOXO3, FRMD5, FRMD6, FRS2,
FSCN1, FSHR, FTSJ3, FUS, FXR1, FXYD1, G3BP1, G3BP2, G6PD, GAB1, GAB2, GABARAP, GABARAPL2, GAK, GALE, GANAB, GAPDH, GAPVD1, GAR1, GAREM1, GAREM2, GARRE1, GART, GBF1, GCDH,
GCN1, GDI2, GDPD1, GEMIN4, GEMIN5, GFAP, GID8, GIGYF1, GIGYF2, GIT1, GLA, GLRX3, GLUD1, GMPPA, GMPS, GNAI1, GNAI2, GNAI3, GNB1, GNB2, GNB3, GNB4, GNL3, GNPAT, GOLGA2,
GOLGB1, GOPC, GP1BA, GPAT4, GPATCH8, GPC4, GPC6, GPRASP2, GPRC5A, GRB2, GRIP1, GRK5, GRSF1, GRWD1, GSK3A, GSK3B, GSN, GSTK1, GSTO1, GSTP1, GTF2I, GTF3C1, GTF3C2, GTF3C3, GTF3C4,
GTPBP4, GYS1, H1-0, H1-1, H1-10, H1-2, H1-3, H1-4, H1-5, H1-6, H2AC1, H2AC12, H2AC13, H2AC14, H2AC19, H2AC20, H2AC21, H2AC25, H2AC4, H2AC6, H2AC7, H2AJ, H2AX, H2AZ2, H2BC11,
H2BC12, H2BC12L, H2BC13, H2BC14, H2BC15, H2BC17, H2BC18, H2BC21, H2BC5, H2BC7, H2BC9, H3-3A, H3C15, H4C6, HACD3, HACL2, HADHA, HADHB, HASPIN, HAT1, HAX1, HDAC1, HDAC2, HDAC3, HDAC4,
HDAC5, HDAC6, HDAC7, HDLBP, HEATR1, HECTD1, HELLS, HGS, HIGD1A, HLA-B, HLA-C, HM13, HMGA1, HMGB1, HMGB2, HMGCS2, HNRNPA0, HNRNPA1, HNRNPA2B1, HNRNPA3, HNRNPAB, HNRNPC, HNRNPD, HNRNPDL, HNRNPF,
HNRNPH1, HNRNPH2, HNRNPH3, HNRNPK, HNRNPL, HNRNPM, HNRNPR, HNRNPU, HNRNPUL1, HNRNPUL2, HP1BP3, HPRT1, HRAS, HRNR, HSD17B10, HSD17B12, HSD17B4, HSDL2, HSP90AA1, HSP90AA2P, HSP90AB1, HSP90B1, HSPA12A, HSPA1B, HSPA1L,
HSPA4, HSPA4L, HSPA5, HSPA6, HSPA7, HSPA8, HSPA9, HSPB1, HSPD1, HSPE1, HSPG2, HSPH1, HTATSF1, HUNK, HUS1, HUWE1, HYOU1, IARS1, IARS2, IDH3A, IDH3B, IDH3G, IDI1, IDS, IGF2BP1,
IGF2BP2, IGF2BP3, IGF2R, IGHA1, IGHG1, IGHG2, IGKC, IGLC1, IGLC2, IGLC6, IKBKE, IKBKG, ILF2, ILF3, ILK, IMPDH2, ING1, INPPL1, IPO13, IPO4, IPO5, IPO7, IPO8, IPO9, IQGAP1,
IQGAP2, IQGAP3, IRAK1, IRS1, IRS2, IRS4, ITGA4, ITGA5, ITGAV, ITGB1, ITGB4, ITM2C, ITPRID2, JUP, KANK1, KANK2, KARS1, KBTBD6, KCNAB1, KCNH2, KCNK15, KCNK3, KCNK9, KCTD17, KDELR2,
KEAP1, KHDRBS1, KHDRBS2, KHSRP, KIAA0930, KIAA1671, KIDINS220, KIF1B, KIF1C, KIF23, KIF26A, KIF2A, KIF5B, KIF5C, KIRREL1, KLC1, KLC2, KLC3, KLC4, KLHDC2, KMT5B, KPNA2, KPNA3, KPNA4, KPNB1,
KRAS, KRT1, KRT10, KRT13, KRT14, KRT15, KRT16, KRT17, KRT18, KRT19, KRT2, KRT24, KRT31, KRT4, KRT5, KRT6A, KRT6B, KRT6C, KRT7, KRT71, KRT75, KRT77, KRT78, KRT8, KRT80,
KRT9, KSR1, KTN1, KYAT3, LAMB2, LARP1, LARP1B, LARP4B, LARS1, LARS2, LASP1, LATS1, LBR, LCK, LCP1, LDHA, LDHB, LEO1, LETM1, LGALS1, LGALS3BP, LGMN, LIMA1, LIMK1, LIN7C,
LLGL1, LMAN2, LMBR1, LMNA, LMNB1, LMO7, LONP1, LPCAT1, LRBA, LRFN4, LRP1B, LRP4, LRPPRC, LRRC59, LRRK2, LSM12, LSM14A, LSM2, LSR, LTF, LUC7L2, LUZP1, LYAR, LYST, LYZ,
MACF1, MAGED1, MAGED2, MAGOH, MAP1B, MAP2K1, MAP2K2, MAP3K1, MAP3K11, MAP3K2, MAP3K3, MAP3K5, MAP4, MAP4K3, MAP4K5, MAPK1, MAPK14, MAPK3, MAPK8, MAPKAP1, MAPRE1, MAPT, MARCKS, MARK1, MARK2,
MARK3, MARK4, MARS1, MASP1, MAST2, MAST3, MAT2B, MATR3, MAX, MCM2, MCM3, MCM6, MCM7, MCMBP, MDH2, MDM2, MDM4, MDN1, MED1, MED12, MED13, MED13L, MED14, MED15, MED16,
MED17, MED20, MED23, MED24, MED25, MED26, MED27, MED29, MED4, MED8, MED9, MEF2C, MEF2D, MEFV, MELK, MEX3C, MFF, MGST1, MIF, MKI67, MLEC, MLLT3, MMS19, MOB1A, MOGS,
MON2, MOV10, MPDZ, MPL, MPO, MPP1, MPP2, MPRIP, MRE11, MRPL13, MRPS22, MRPS23, MRPS27, MRPS28, MRPS31, MRPS34, MRPS6, MRTO4, MSH2, MSH3, MSH6, MSN, MST1R, MTDH, MTHFD1,
MTMR12, MTNR1B, MTOR, MTREX, MTX1, MVP, MYBBP1A, MYC, MYCBP, MYCBP2, MYH1, MYH10, MYH11, MYH13, MYH14, MYH2, MYH3, MYH7, MYH9, MYL12A, MYL12B, MYL3, MYL4, MYL6, MYLK2,
MYO1C, MYO5C, MYO9A, MYO9B, NAA10, NAA15, NACA, NADK, NAF1, NAP1L1, NAP1L4, NAPA, NAPG, NARS1, NAT10, NAV1, NBPF8, NCBP1, NCK1, NCK2, NCKAP1, NCKIPSD, NCLN, NCOA1, NCOA3,
NCOA7, NCOR1, NCOR2, NDE1, NDUFA2, NDUFA5, NDUFA8, NDUFA9, NDUFS1, NDUFS2, NDUFS3, NDUFV2, NECAP2, NEDD4, NEDD4L, NEDD8, NEFH, NEK9, NELFA, NELFB, NF1, NF2, NFATC1, NFATC2, NFATC4,
NFKB1, NHERF1, NHERF2, NHP2, NHS, NIF3L1, NIP7, NIPSNAP1, NIPSNAP2, NISCH, NKRF, NKTR, NLRX1, NME7, NOLC1, NOMO1, NONO, NOP10, NOP16, NOP2, NOP56, NOP58, NOP9, NOS2, NPM1,
NQO2, NRAS, NRCAM, NRIP1, NSDHL, NSMAF, NSUN2, NUAK1, NUCLEOLIN, NUDT1, NUDT16L1, NUDT21, NUMA1, NUP133, NUP153, NUP155, NUP205, NUP210, NUP50, NUP62, NUP88, NUP93, NXF1, OAT, ODR4,
OGT, OLA1, OPTN, OSBPL3, OSBPL8, P3H4, P4HA1, P4HA2, P4HB, PA2G4, PABPC1, PABPC3, PABPC4, PABPN1, PAFAH1B2, PAICS, PAK4, PAK6, PALS1, PALS2, PANK1, PANK2, PARD3, PARP1, PARP8,
PATJ, PCBD1, PCBP1, PCBP2, PCBP3, PCGF2, PCGF6, PCID2, PCK1, PCM1, PCNA, PDAP1, PDCD10, PDCD5, PDCD6, PDE3A, PDE3B, PDHB, PDIA4, PDIA6, PDK1, PDLIM5, PDPK1, PDXK, PDZD11,
PELO, PELP1, PEX19, PFKFB2, PFKFB3, PFKL, PFKP, PFN1, PGAM1, PGAM2, PGAM4, PGAM5, PGD, PGK1, PGRMC1, PGRMC2, PHB1, PHB2, PHC1, PHC2, PHC3, PHGDH, PHKB, PHLDB2, PI4KA,
PI4KB, PICALM, PIGK, PIK3AP1, PIK3C2A, PIK3C2B, PIK3CA, PIK3CB, PIK3R1, PIK3R2, PIK3R3, PIKFYVE, PIM1, PIN1, PIP, PIP4K2A, PIP4K2B, PIP4K2C, PKDREJ, PKM, PKN1, PKN2, PKP2, PLA2G12A, PLCG1,
PLEC, PLEKHA5, PLEKHA7, PLK1, PLOD1, PLOD3, PLRG1, PML, PNKP, PNN, POFUT2, POLD1, POLDIP3, POLE, POLR1A, POLR1B, POLR1C, POLR1E, POLR1F, POLR1G, POLR2A, POLR2B, POLR2C, POLRMT, POTEKP,
PPA1, PPFIA1, PPFIBP1, PPIA, PPID, PPL, PPM1A, PPM1B, PPM1G, PPM1H, PPP1CA, PPP1CB, PPP1CC, PPP1R12A, PPP2CA, PPP2CB, PPP2R1A, PPP2R2A, PPP2R2B, PPP2R5D, PPP3CC, PPP3R1, PPP4R3B, PPP5C, PPP6C,
PPT1, PRDX1, PRDX2, PRDX3, PRDX4, PRDX6, PRH2, PRKAA1, PRKAA2, PRKAB1, PRKAB2, PRKACA, PRKAG1, PRKAG2, PRKAR1A, PRKAR2A, PRKCA, PRKCB, PRKCD, PRKCI, PRKCQ, PRKCSH, PRKCZ, PRKD1, PRKDC,
PRKRA, PRMT1, PRMT5, PRP4K, PRPF19, PRPF31, PRPF4, PRPF6, PRPF8, PRPS2, PRPSAP2, PRTN3, PSMA1, PSMA2, PSMA3, PSMA4, PSMA5, PSMA6, PSMA7, PSMB1, PSMB2, PSMB3, PSMB4, PSMB5, PSMC1,
PSMC2, PSMC3, PSMC4, PSMC5, PSMC6, PSMD1, PSMD11, PSMD12, PSMD13, PSMD2, PSMD3, PSMD4, PSME3, PSME4, PSMG1, PSMG2, PSTPIP2, PTBP1, PTCH2, PTGES2, PTGES3, PTK2, PTK2B, PTMA, PTOV1,
PTPN1, PTPN11, PTPN12, PTPN13, PTPN14, PTPN18, PTPN3, PTPRJ, PUF60, PUM1, PWP1, PXN, PYCR2, PYCR3, QARS, QKI, QPCTL, R3HDM1, R3HDM2, RAB10, RAB11A, RAB11B, RAB11FIP1, RAB11FIP2, RAB11FIP5,
RAB14, RAB1A, RAB2A, RAB35, RAB3GAP2, RAB4A, RAB5B, RAB5C, RAB6A, RAB7A, RAB8A, RABEP1, RABGAP1, RAC1, RACK1, RAD1, RAD17, RAD23B, RAD9A, RADIL, RAE1, RAF1, RAI14, RALGPS2, RALY,
RAN, RANBP1, RANBP2, RANBP6, RANBP9, RANGAP1, RAP1B, RAP1GAP, RAP2B, RAPGEF2, RAPGEF6, RARS1, RASAL2, RASGRP3, RASSF2, RASSF8, RBBP4, RBBP6, RBBP7, RBFA, RBM10, RBM12, RBM14, RBM28, RBM39,
RBM42, RBMX, RBMXL2, RBX1, RCBTB1, RCC1, RCC2, RCN1, RCN2, RCOR3, RDH11, RDH13, REEP1, REEP4, REM1, RFC1, RFC2, RFC3, RFC4, RFC5, RGS3, RGS7, RICTOR, RIF1, RING1,
RMDN3, RNASE2, RND3, RNF11, RNF17, RNF2, RNF20, RNGTT, RNH1, RNMT, RNPS1, RO60, ROCK1, RPA1, RPA2, RPF2, RPL10, RPL10A, RPL10L, RPL11, RPL12, RPL13, RPL13A, RPL14, RPL15,
RPL17, RPL18, RPL18A, RPL19, RPL21, RPL22, RPL23, RPL23A, RPL24, RPL26, RPL26L1, RPL27, RPL27A, RPL28, RPL29, RPL3, RPL30, RPL31, RPL35, RPL35A, RPL36, RPL36A, RPL37, RPL37A, RPL38,
RPL4, RPL5, RPL6, RPL7, RPL7A, RPL7L1, RPL8, RPLP0, RPLP1, RPLP2, RPN1, RPN2, RPP30, RPS10, RPS11, RPS12, RPS13, RPS14, RPS15, RPS15A, RPS16, RPS17, RPS18, RPS19, RPS2,
RPS20, RPS21, RPS23, RPS24, RPS25, RPS26, RPS27, RPS28, RPS29, RPS3, RPS3A, RPS4X, RPS5, RPS6, RPS6KA1, RPS6KA3, RPS6KA4, RPS6KA6, RPS7, RPS8, RPS9, RPSA, RPTOR, RRBP1, RRP1,
RRP12, RRS1, RSL1D1, RSU1, RTCA, RTCB, RTKN, RTN4, RTRAF, RUVBL1, RUVBL2, S100A11, S100A14, S100A16, S100A8, S100A9, SACK1B, SACK1G, SACM1L, SAFB, SAFB2, SAG, SAMD4A, SAMD4B, SAMSN1,
SAP18, SAR1A, SARS1, SART1, SAXO6, SCAMP3, SCCPDH, SCFD1, SCML1, SCO2, SCOC, SCRIB, SCYL2, SDC3, SDHA, SDHB, SEC22B, SEC23A, SEC23B, SEC24A, SEC24B, SEC24C, SEC31B, SEC61A1, SEC61B,
SEPTIN2, SEPTIN9, SERBP1, SET, SETD1A, SF1, SF3A1, SF3A3, SF3B1, SF3B2, SF3B3, SF3B4, SFN, SFPQ, SGPL1, SH2D5, SH3BP2, SH3BP4, SH3PXD2A, SH3PXD2B, SH3RF1, SH3RF3, SHC1, SHC2, SHKBP1,
SHOC2, SHROOM2, SHROOM3, SIK2, SIK3, SIPA1, SIPA1L3, SIRPA, SKIC8, SKP1, SLAIN2, SLC25A1, SLC25A11, SLC25A12, SLC25A13, SLC25A3, SLC25A31, SLC25A4, SLC25A5, SLC25A6, SLC27A2, SLC2A4, SLC39A7, SLC3A2, SLC7A5,
SLC8A1, SLC8A2, SLC8A3, SLIRP, SLIT2, SLK, SMAD9, SMAP2, SMARCA4, SMARCA5, SMARCB1, SMARCC1, SMARCC2, SMC1A, SMC2, SMC3, SMC4, SMCHD1, SMG1, SMG5, SMG7, SMS, SMURF1, SNAP23, SNCA,
SND1, SNRNP200, SNRNP70, SNRPA, SNRPA1, SNRPB, SNRPB2, SNRPC, SNRPD1, SNRPD2, SNRPD3, SNRPE, SNRPF, SNRPG, SNU13, SNX18, SNX27, SORBS1, SORBS2, SOS1, SOS2, SPAG5, SPEG, SPIN1, SPIN3,
SPINDOC, SPIRE1, SPR, SPTA1, SPTAN1, SPTB, SPTBN1, SPTBN4, SPTLC1, SPTLC2, SQOR, SQSTM1, SRGAP2, SRI, SRP14, SRP68, SRP72, SRP9, SRPK1, SRPRB, SRRM1, SRRM2, SRSF1, SRSF10, SRSF2,
SRSF3, SRSF5, SRSF6, SRSF7, SRSF9, SSB, SSBP1, SSH1, SSR1, SSR4, SSX2IP, ST13, STAM, STAMBP, STAMBPL1, STAT1, STAT2, STAT3, STAU1, STBD1, STIP1, STK10, STK3, STK38, STK4,
STOM, STON2, STRAP, STT3A, STT3B, STUB1, STX4, STXBP3, SUB1, SUCLA2, SUCLG1, SUMO2, SUPT5H, SURF4, SYK, SYNCRIP, SYNJ1, TAB1, TAF15, TAF2, TANC2, TANK, TARDBP, TARS1, TBC1D1,
TBC1D15, TBC1D22A, TBC1D22B, TBC1D4, TBC1D5, TBCD, TBK1, TBKBP1, TBL1X, TBL1XR1, TCOF1, TCP1, TDRD12, TEAD1, TEAD3, TEC, TEFM, TERT, TET2, TEX10, TFAM, TFEB, TFG, TFRC, TGIF2LY,
TGM2, TGM3, TH, THEM6, THOC6, THRA, THRAP3, TIA1, TIAL1, TIAM1, TIMELESS, TIMM21, TIMM50, TIPIN, TJP2, TK1, TKT, TLN1, TM9SF4, TMED10, TMED2, TMED9, TMEM160, TMEM161A, TMEM33,
TMOD3, TMPO, TMX1, TNF, TNFAIP2, TNIK, TNK1, TNK2, TNPO1, TNRC6B, TOE1, TOMM70, TOP1, TOP2A, TOPBP1, TOR1AIP1, TP53, TP53BP1, TP53BP2, TPD52, TPD52L1, TPD52L2, TPI1, TPM1, TPM3,
TPM4, TPR, TRA2A, TRAF1, TRAFD1, TRAP1, TRIM28, TRIM29, TRIM32, TRIP11, TRIP13, TRMT112, TRMT1L, TRMT6, TRMT61A, TRPV4, TRRAP, TSC1, TSC2, TSG101, TSLIG3A, TSLIG3B, TSPAN10, TSPYL4, TSR1,
TSR2, TTC27, TTC28, TTC9C, TTI1, TTLL12, TTN, TTYH2, TUBA1A, TUBA1B, TUBA1C, TUBA3C, TUBA4A, TUBA8, TUBB, TUBB1, TUBB2A, TUBB3, TUBB4A, TUBB4B, TUBB6, TUBG1, TUBGCP2, TUBGCP3, TUFM,
TUT1, TXN, TXNDC5, U2AF1, U2AF2, U2SURP, UBA52, UBASH3B, UBB, UBC, UBD, UBE2L3, UBE2M, UBE2N, UBE2V1, UBE3C, UBFD1, UBQLN4, UBR2, UBR5, UCP2, UCP3, ULK3, ULK4, UNC45A,
UNC79, UNC80, UPF1, USP10, USP15, USP28, USP39, USP42, USP54, USP7, USP8, USP9X, UTRN, VAC14, VAMP8, VANGL1, VAPA, VAPB, VARS1, VASP, VAT1, VAV3, VCL, VCP, VGF,
VIM, VIPAS39, VIRMA, VPS26A, VPS28, VPS33B, VPS35, WASF2, WASL, WBP2, WDFY3, WDHD1, WDR20, WDR26, WDR44, WDR6, WDR77, WEE1, WIPF1, WIPF2, WIPF3, WNK1, WNK4, WRNIP1, WTAP,
WWC1, WWC2, WWP1, WWTR1, XPO1, XPO5, XPOT, XRCC5, XRCC6, XRN1, XRN2, YAE1, YAP1, YBEY, YBX1, YBX3, YES1, YME1L1, YTHDC2, YTHDF2, YWHAB, YWHAE, YWHAG, YWHAH, YWHAZ,
ZBTB17, ZC3H13, ZC3H15, ZC3H18, ZC3H4, ZC3HAV1, ZC3HAV1L, ZCCHC3, ZCCHC8, ZFP36, ZFP36L2, ZHX2, ZNF121, ZNF281, ZNF384, ZNF510, ZNF546, ZNG1B, ZNRF1, ZNRF2, ZRANB2, ZW10, ZYX

Set: YWHAQ
tyrosine 3-monooxygenase/tryptophan 5-monooxygenase activation protein, theta. This gene product belongs to the 14-3-3 family of proteins which mediate signal transduction by binding to phosphoserine-containing proteins. This highly conserved protein family is found in both plants and mammals, and this protein is 99% identical to the mouse and rat orthologs. This gene is upregulated in patients with amyotrophic lateral sclerosis. It contains in its 5' UTR a 6 bp tandem repeat sequence which is polymorphic, however, there is no correlation between the repeat number and the disease. [provided by RefSeq, Jul 2008] (NCBI Entrez Gene Database, 10971)
Link: http://www.ncbi.nlm.nih.gov/gene/10971
